# gap junction channel activity

Organism: Homo sapiens
Source: Harmonizome dataset GO Molecular Function Annotations 2023
Set type: molecular function
Association: gene-molecular function associations from curated gene annotations
Measurement: association by literature curation

A wide pore channel activity that enables a direct cytoplasmic connection from one cell to an adjacent cell. The gap junction can pass large solutes as well as electrical signals between cells. Gap junctions consist of two gap junction hemi-channels, or connexons, one contributed by each membrane through which the gap junction passes. (Gene Ontology, GO_0005243)

Genes (21):
GJB1, GJB4, PANX1, PANX3, GJB3, GJA1, GJB5, GJB2, GJB7, PANX2, GJA5, GJA4, GJA3, GJA8, GJC1, GJD4, GJD2, GJA9, GJC2, GJB6, GJC3

Link: http://amigo.geneontology.org/amigo/term/GO:0005243
